Organism: Homo sapiens
Source: Harmonizome dataset Tabula Sapiens Gene-Cell Associations
Set type: cell type
Association: gene-cell type associations by differential expression of gene across cell types
Measurement: gene expression by RNA-seq

Genes (100):
- GPR82 (G protein-coupled receptor 82)
- KCNK17 (potassium two pore domain channel subfamily K member 17)
- COL22A1 (collagen type XXII alpha 1 chain)
- CLEC4F (C-type lectin domain family 4 member F)
- MS4A4E (membrane spanning 4-domains A4E)
- SIGLEC10 (sialic acid binding Ig like lectin 10)
- CMTM1 (CKLF like MARVEL transmembrane domain containing 1)
- CX3CR1 (C-X3-C motif chemokine receptor 1)
- CD1E (CD1e molecule)
- CLEC9A (C-type lectin domain containing 9A)
- NPFFR1 (neuropeptide FF receptor 1)
- OGFRL1 (opioid growth factor receptor like 1)
- ADGRG5 (adhesion G protein-coupled receptor G5)
- ADORA3 (adenosine A3 receptor)
- PLD4 (phospholipase D family member 4)
- TLR7 (toll like receptor 7)
- SERHL2 (serine hydrolase like 2)
- PALD1 (phosphatase domain containing paladin 1)
- RGS1 (regulator of G protein signaling 1)
- GAL3ST4 (galactose-3-O-sulfotransferase 4)
- PIK3R6 (phosphoinositide-3-kinase regulatory subunit 6)
- IL18 (interleukin 18)
- LEP (leptin)
- ARRDC5 (arrestin domain containing 5)
- SESN1 (sestrin 1)
- GPR34 (G protein-coupled receptor 34)
- CD300A (CD300a molecule)
- IGSF6 (immunoglobulin superfamily member 6)
- ABI3 (ABI family member 3)
- SFMBT2 (Scm like with four mbt domains 2)
- SLC12A3 (solute carrier family 12 member 3)
- PSTPIP2 (proline-serine-threonine phosphatase interacting protein 2)
- RGS10 (regulator of G protein signaling 10)
- LPCAT2 (lysophosphatidylcholine acyltransferase 2)
- OR5H14 (olfactory receptor family 5 subfamily H member 14)
- HLA-DRB1 (major histocompatibility complex, class II, DR beta 1)
- ADAMDEC1 (ADAM like decysin 1)
- IFI30 (IFI30 lysosomal thiol reductase)
- HLA-DQA2 (major histocompatibility complex, class II, DQ alpha 2)
- RNASET2 (ribonuclease T2)
- VASH1 (vasohibin 1)
- BHLHE41 (basic helix-loop-helix family member e41)
- HERPUD1 (homocysteine inducible ER protein with ubiquitin like domain 1)
- TBXAS1 (thromboxane A synthase 1)
- ELAVL4 (ELAV like RNA binding protein 4)
- CSF1R (colony stimulating factor 1 receptor)
- ATP8B4 (ATPase phospholipid transporting 8B4 (putative))
- PLA2G7 (phospholipase A2 group VII)
- CARD9 (caspase recruitment domain family member 9)
- ALK (ALK receptor tyrosine kinase)
- IL13RA1 (interleukin 13 receptor subunit alpha 1)
- DAGLB (diacylglycerol lipase beta)
- FMNL3 (formin like 3)
- IFNGR1 (interferon gamma receptor 1)
- CACNA1A (calcium voltage-gated channel subunit alpha1 A)
- HTR7 (5-hydroxytryptamine receptor 7)
- RNASE6 (ribonuclease A family member 6)
- RHBDF2 (rhomboid 5 homolog 2)
- CEACAM4 (CEA cell adhesion molecule 4)
- SLC1A3 (solute carrier family 1 member 3)
- TGFBR1 (transforming growth factor beta receptor 1)
- GCLC (glutamate-cysteine ligase catalytic subunit)
- TBC1D12 (TBC1 domain family member 12)
- ALOX5AP (arachidonate 5-lipoxygenase activating protein)
- GAB3 (GRB2 associated binding protein 3)
- CHST11 (carbohydrate sulfotransferase 11)
- SNAI3 (snail family transcriptional repressor 3)
- HLA-DPA1 (major histocompatibility complex, class II, DP alpha 1)
- CD1D (CD1d molecule)
- OR1N2 (olfactory receptor family 1 subfamily N member 2)
- GOLGA8Q (golgin A8 family member Q)
- P2RY12 (purinergic receptor P2Y12)
- ZNF490 (zinc finger protein 490)
- STX6 (syntaxin 6)
- SLC1A4 (solute carrier family 1 member 4)
- PLXNC1 (plexin C1)
- IER5 (immediate early response 5)
- BATF3 (basic leucine zipper ATF-like transcription factor 3)
- GSTM2 (glutathione S-transferase mu 2)
- HAVCR2 (hepatitis A virus cellular receptor 2)
- HCLS1 (hematopoietic cell-specific Lyn substrate 1)
- CLEC5A (C-type lectin domain containing 5A)
- TM6SF1 (transmembrane 6 superfamily member 1)
- TVP23A (trans-golgi network vesicle protein 23 homolog A)
- ENTPD1 (ectonucleoside triphosphate diphosphohydrolase 1)
- NANOGNB (NANOG neighbor homeobox)
- SIGLEC8 (sialic acid binding Ig like lectin 8)
- TNFSF14 (TNF superfamily member 14)
- HAMP (hepcidin antimicrobial peptide)
- FMN1 (formin 1)
- CD207 (CD207 molecule)
- OR6C4 (olfactory receptor family 6 subfamily C member 4)
- P2RX7 (purinergic receptor P2X 7)
- ELMO1 (engulfment and cell motility 1)
- TLR6 (toll like receptor 6)
- ADAM28 (ADAM metallopeptidase domain 28)
- GNB4 (G protein subunit beta 4)
- DOCK4 (dedicator of cytokinesis 4)
- DLGAP3 (DLG associated protein 3)
- PLXDC2 (plexin domain containing 2)

Gene set: Prostate-myeloid cell
myeloid cell from prostate associated with CL_0000763 (Tabula Sapiens)
